Organism: Rattus norvegicus
Source: Rat Genome Database Pathway Ontology annotations
Evidence codes: ISO sequence orthology

Genes annotated directly: ISO from SMPDB (11):
Atp4a, Atp4b, Ca1, Cckbr, Chrm3, Clic2, Gast, Hrh2, Slc26a3, Sst, Sstr4

Pathway: esomeprazole pharmacodynamics pathway
The pathway of esomeprazole-target interaction and of the biochemical or physiological responses to drug. Esomeprazole is a compound in the class of proton pump inhibitors used in the treatment of acid-related disorders. Genetic variations can cause differences in the response of the organism to the drug.
Identifier: PW:0002184
Parent terms: is a esomeprazole drug pathway
